Organism: Homo sapiens
Source: ChEA3 tissue library, other lower GI
Content: genes co-expressed with the factor in samples of this tissue

Co-expressed genes (300):
WAC, CUL3, MED14, UBE4A, SP1, SOS1, CSDE1, PUM2, UBP1, UBTD2, BTBD1, COPB1, ZNF12, MARCHF6, SEC24B, EIF4G2, OPA1, ZMYND11, PJA2, RNF38, TAB2, EFCAB14, TNKS2, NCKAP1, PDE8A,
SCYL2, ATE1, RFX7, RYK, BICRAL, TRAPPC11, EIF4B, ZC3H11A, BIVM-ERCC5, EFR3A, ITPRID2, MEX3C, RPRD1B, UBQLN1, IPO8, ATG2B, RCOR1, LATS1, DYRK1A, MAP3K7, POGK, SLC71A1, RMND5A, TM9SF2, PICALM,
PPP3CB, TOPBP1, PDCD6IP, RALGAPB, MCMBP, ABCB10, PPP4R3A, ANKMY2, GRSF1, CCDC6, NEK7, WDR26, ARHGAP12, TENT2, USO1, RAB22A, TRAPPC8, SMAD4, RHOT1, PDS5A, GSK3B, FEM1B, SERINC1, WDFY1, PPP6R3,
HIPK1, ICE1, VAPA, MED23, RASA1, CCDC50, CDC23, ZBTB5, RBM12, EPC2, DLG1, GPBP1L1, MAP2K4, STRN, PAIP1, NR2C2, DESI2, RAB3GAP2, WDR48, WDR11, RARS2, SEPTIN2, LANCL1, AP5M1, PAK2,
RAPGEF2, LEMD3, ANKIB1, NRAS, GNA13, CDK8, PRRC1, ADNP, EGLN1, SNX2, NUP133, CUL2, TNKS, PHF10, PPP3R1, ALS2, RBM27, SAP30L, PAFAH1B1, ZFP62, TRIM44, SOS2, GSPT1, BRWD3, POLR2B,
RABEP1, ATP6V1C1, EIF2A, AP1G1, PRDM10, BRAF, LRPPRC, YWHAQ, TBC1D9, MTM1, YES1, G3BP2, KIF5B, KDM3A, ATP11B, C2CD5, CAND1, CEP120, PRKCI, NPEPPS, ZNF664, ZC3H7A, ZSCAN26, ZKSCAN8, RANBP9,
FBXW2, TOMM70, YTHDC2, MTMR1, SEL1L, UBE3A, SESN1, UBE2G1, SACM1L, PLRG1, ZBTB2, PGM3, SP3, KPNA4, PPM1A, ELP1, ARFGEF2, FBXO30, HS2ST1, PAXBP1, NHLRC2, ZNF45, FAM20B, PANK3, KCTD9,
FBXW11, PPP4R3B, RAB6A, FBXL3, RELCH, RPRD1A, EIF3E, DCLRE1A, ECPAS, SMARCA5, ZFYVE9, GTF3C4, ATMIN, KLHL15, FHIP2A, COG3, SLC71A2, NUP160, VTA1, ACAP2, VPS54, GPAM, SLC35A5, OGT, KBTBD2,
DDX3X, ATAD1, ATF2, MAPK8, ERBIN, AFF4, MARCHF5, TPP2, COG6, NCBP1, MED13, REPS1, TBC1D23, WWP1, SLC25A46, KLHL12, MEF2A, RAB10, CAPN7, CNOT6, CANX, CCNG1, GOLGA5, NSF, MAN2A1,
UHRF2, DDX47, ATPAF1, SEPTIN10, SF3B1, HNRNPLL, SNX13, GLCE, ATP7A, UBE2D3, DNAJC13, MTRR, XPO4, GTF2H1, ASAP2, USP38, C5orf15, HBP1, CPNE3, CAMK2D, CDK13, INTS6L, NFYA, GABPA, SPAST,
ATL2, FBXO3, MARCHF7, UBE2J1, OSBPL11, SEC24A, FAM8A1, EIF4EBP2, RCOR3, CAB39, RAP2A, TOP2B, SPTLC1, KIDINS220, RNF11, UBR7, GPD2, OSBPL9, TTC13, IREB2, STAG1, SPAG9, KCTD3, MBTD1, RRAS2,
USP24, RB1, CPOX, CHUK, SEC23IP, MAPK1, AGO1, LTN1, MIA3, MIER3, BMPR2, BCL2L11, DIP2B, DARS2, CPD, FRS2, ACTR3, HCFC2, EDEM3, HIBADH, PCF11, ZNF146, APAF1, PLEKHA8, MKLN1

Transcription factor: FOXJ3 (forkhead box J3)
